Gene list: cleavage stage embryo
Species: Drosophila melanogaster
Database: FlyEnrichr library Anatomy GeneRIF
Set type: genes linked to the term through PubMed papers that mention both

Genes (12):
abd-A Abd-B Delta en eve gro hh I-2 N odd smg Ubx
